# PMC7077928-43032 2019 95 MOESM3 ESM.xls-Up geen-AccID

Organism: Homo sapiens
Source: Enrichr library Rummagene signatures
Set type: gene sets mined from supplementary tables of open-access papers
Resource: https://rummagene.com/

Labelled up (103):
F8A1, SOCS1, TSPAN5, HSD17B13, EPHB1, EPHA3, PXT1, EDNRA, BMP10, TMEM213, HSD3B1, PTPRD, OR2M5, RADX, CD80, RET, TAC3, BOLA2B, KCNJ6, ERG, HBA2, F8A2, TBC1D8B, ARHGAP40, MMP1,
KDR, NDUFS5, HBA1, FLT3, TNIK, PLPPR3, OR2M7, COX8A, PRKN, NTRK1, FAM78B, VMO1, CDKL4, SPTA1, PAX5, CPT1B, FGF6, CAPN11, ZNF32, LEP, RNF225, SMO, HNF1B, PTCHD4, OR2M2,
HLA-DRB1, ASB12, CYP3A5, F8A3, HLA-DRB5, ARHGDIB, RDH16, LAPTM5, MANSC1, KCNK18, FLT1, TSHR, ADARB2, CYP3A43, DKK4, IL21R, GLDN, BOLA2, EPHA7, GPR132, HSD3B2, OR2M3, PCDHB16, TMPRSS2, SERF1A,
DIRAS2, KCNJ5, FPGT-TNNI3K, WT1, CYP19A1, EIF4EBP3, TNNI3K, USP50, GNA15, SMIM26, CA6, ZNF593OS, HLA-DRB4, MRGPRE, TMEM156, NTRK3, PREX2, PLAC8L1, SPEM2, GRIN2A, SERF1B, HLA-DRB3, ACRBP, S100A9, PDIA2,
FGF23, CARD11, HOOK1

Study: PMC7077928
